Organism: Homo sapiens
Source: Probes & Drugs

Targets (19):
- PSMA3 (proteasome 20S subunit alpha 3): biochemical pActivity 8.41
- PSMA6 (proteasome 20S subunit alpha 6): biochemical pActivity 8.41
- PSMB3 (proteasome 20S subunit beta 3): biochemical pActivity 8.41
- PSMA1 (proteasome 20S subunit alpha 1): biochemical pActivity 8.41
- PSMB4 (proteasome 20S subunit beta 4): biochemical pActivity 8.41
- PSMA8 (proteasome 20S subunit alpha 8): biochemical pActivity 8.41
- PSMB6 (proteasome 20S subunit beta 6): biochemical pActivity 8.41
- PSMA4 (proteasome 20S subunit alpha 4): biochemical pActivity 8.41
- PSMA7 (proteasome 20S subunit alpha 7): biochemical pActivity 8.41
- PSMA5 (proteasome 20S subunit alpha 5): biochemical pActivity 8.41
- PSMB1 (proteasome 20S subunit beta 1): biochemical pActivity 8.41
- PSMB8 (proteasome 20S subunit beta 8): biochemical pActivity 8.41
- PSMB10 (proteasome 20S subunit beta 10): biochemical pActivity 8.41
- PSMB5 (proteasome 20S subunit beta 5): biochemical pActivity 8.41
- PSMB2 (proteasome 20S subunit beta 2): biochemical pActivity 8.41
- PSMB11 (proteasome subunit beta 11): biochemical pActivity 8.41
- PSMB9 (proteasome 20S subunit beta 9): biochemical pActivity 8.41
- PSMB7 (proteasome 20S subunit beta 7): biochemical pActivity 8.41
- PSMA2 (proteasome 20S subunit alpha 2): biochemical pActivity 8.41

Compound: PD169438
